Gene set: IZ in midcingulate cortex
Species: Homo sapiens
Database: Harmonizome dataset Allen Brain Atlas Prenatal Human Brain Tissue Gene Expression Profiles
Set type: tissue
Association: gene-tissue associations by differential expression of gene across tissues
Measurement: gene expression by microarray

High expression (490):
COL20A1, TNNI1, MMP1, HHLA1, BGN, FLJ43681, ZNF879, RPL38, HLA-F-AS1, FURIN, SPTBN2, ARHGAP1, ADM, TTLL3, LPXN, STAP1, RPL23AP53, LOC393078, RPL36, ZBTB5, FER1L6-AS2, ZNF663P, RUNX1-IT1, PPDPF, ZNF569,
TRIM60, ZNF317, FAM117B, RGS21, ETV5, LCE1E, SRRM4, NANOS3, FOXI3, GCNA, RPL23AP7, TARP, TAF4, GCM1, RPL23AP32, RHOG, PRSS12, NCAM1, CSPG4, UTS2, FAM217A, TMEM63C, ODAPH, BLID, MYO9B,
RTKN, NFYC-AS1, CASP12, IFNL1, SHOX, LY6G5C, LINC00619, SPINK8, WDR93, MROH7, SLC22A12, PRR15, RTN4RL2, ENG, CLRN2, BMP15, CILP, PARN, SOBP, LOC648771, MEGF6, MYO1A, MYH13, DEFB119, OR14C36,
DUX4L15, ANGPTL4, ELOB, GSTCD, PDGFRA, SLC52A3, MCCD1, NLRC3, SPRED2, PTPN4, GOPC, PLAUR, CD79A, FAM201B, GPR151, PRY2, PREX1, SI, CACNG1, RAB40A, TMSB4XP8, RPL21, SHANK2-AS3, ANKRD36B, TBX1,
PLAU, FOCAD, ITGB3, MUC16, SNORD81, RPL29P2, VPS13C, PMS2P10, RBM8A, TCEAL5, LATS1, SNRPD2, SLC1A2, PELI3, UGT8, RPL21P44, ALDH8A1, ADORA2A-AS1, AZU1, L1CAM, CCL16, SFTA1P, RPL23A, NPIPB4, TBC1D8,
SRARP, NKX2-8, SFTPA1, ECM1, IL34, MARF1, XAGE2, CCDC134, RPL31, KLRC3, TMOD3, RPL12, FKRP, RPL29, DUSP6, MT1F, SELENOV, RPL37, ZBED11, ZBTB7B, APLN, CABP7, OR2T6, TMEM88, DNM2,
PALS2, ST6GALNAC1, EPOP, FLJ33534, GARIN2, COLCA1, PSCA, IKBKB, KRTAP5-1, LINC00482, PDCL2, GATA2, FLJ32154, ADA, TMEM109, SGMS2, CCN2, PYCR2, PILRB, RGCC, LOC100289350, NPBWR2, POLE, PCDHGC4, CLSPN,
MSRA, RPS24, SYF2, LOC100132658, PANX2, VWA1, CIDEA, SNHG17, MYL4, GRID2, MIER2, ATP6V0E2, H1-7, SNHG5, SNHG12, ZAP70, EGR1, PALMD, OR10G4, KRTAP27-1, ELANE, ZYX, STK10, KCNQ1, ACACB,
MAFF, LOC100129455, TBXA2R, PGCKA1, ITGA1, CREBZF, CYTH3, ZC3H8, ATP6V0A4, COBL, ANKRD36BP1, KCTD19, PDZRN3, LOC389607, RPL39, SUN5, CD27, ETV4, OTOA, CASQ2, ACTRT2, LOXHD1, CARD18, MUC3A, UBA52,
C20orf141, BRF1, CFAP96, GPR4, RBPMS, YLPM1, RTP5, NEU4, LOC389199, DLGAP3, ITLN2, FOXQ1, SORBS3, FAM133B, SFSWAP, IL4R, KCNG2, MIR4435-2HG, HTR2B, SCARF1, KCTD21, IZUMO1, LOC100129434, ADGRF5, FOXR2,
NXPH3, PAN3, TAF3, IQUB, ZBTB26, KLRC2, LMOD1, SPRR2A, NPIPB15, EGFL7, CILK1, LINC00942, TENT5C, MGC15885, HNRNPU, MGAT5, TAS2R50, CPLX3, CCDC183, SLC2A1, NFYA, CYP26A1, GAS5, ADGRF1, TEAD4,
ANKRD36BP2, FLJ20712, SLC34A1, RARA, IL17REL, GGT5, CLLU1-AS1, KLRC1, MYH1, NDUFB4, STARD13, SEMA3C, HLA-DOA, SLC19A1, UNKL, FBXW12, UBN2, ZNF195, ANO6, GAFA1, ZACN, PLEKHM1, ECSCR, ELK4, TRMT9B,
IFNAR1, ADM2, POM121L12, ESAM, MUC6, CDC7, LOC728673, BMPER, SPACA3, ZNF524, HDGF, ZNF646, DIO2, EAF1, RECK, UQCRHP2, ANKRD36C, RPS19, DENND3, PHOX2A, SH2D6, MTERF4, OR5L2, ZNF598, TNFRSF25,
OR5K3, CLCN6, PGLYRP4, LINC00342, RPL36A, COL4A2, ST7-AS1, MYOZ2, MYORG, LYPD3, RPS29, NOL6, NACA4P, NAA16, P2RX7, HS3ST3B1, C2CD4B, DCAF12L2, IGFBP7, ABCA2, TCF15, OSBPL3, HERC2P4, VSIR, C10orf71,
STRA6, OR2W5, LINC00052, LY6G6E, HAND2, KRTAP3-1, HIVEP1, EDF1, RRP15, GRM2, ITGB2, HCP5, TMEM72, NRCAM, RPL26, DGCR8, LAMB1, FRMD4A, TGM2, CD19, ZBTB11-AS1, VWF, RNF182, COL4A1, RPS21,
EVX2, COL12A1, LOC100130264, CDKN2A, ADGRF2P, MIA2, ARC, CIROZ, GZMK, OR5I1, KMT2A, SH3RF2, AIF1, LOC283683, CACNA1I, RCSD1, RAC3, RPL32, DEFB114, GNRHR, MSMB, LINC00598, CCDC163, SLC18A2, AOC1,
FPR3, SNRPF, RPS28, KLRC4, CRISP1, SLCO2B1, RPL37A, AKR1C6P, LINC03042, FOXL2, PLAC1, BROX, LCK, SPRR2C, TP73, NOBOX, SYT6, GTF2A1, LTC4S, RPS13, CD34, RPS15, F2RL3, ZNF557, MAS1,
ZC4H2, H4C16, MAGEE2, LTB4R, OTUD6A, ADAMTS7, OR4D5, DOCK6, SRRM5, TAS2R20, SLC17A3, XAGE3, IL2RG, BCAS1, KRT24, OPN5, MFSD2A, RELL1, TPT1P8, CD200R1, SOCS6, NRG2, FN1, PDE7A, GPR137C,
SOX17, BEST4, FOXF2, NEK3, TAF10, MMRN2, ROCK1, MUCL1, LBX1, ZNF841, TRIM74, ANKRD18DP, HDAC10, LGR6, STX17-AS1, LINC01126, LINC00654, ADCY4, CALR, SOX15, KRTAP23-1, DLL3, ITIH5, KRT1, RGSL1,
TRIM38, NCKAP5, TTTY15, ALPK3, SLC5A3, LOC642131, TJP1, ZNF205, ACAN, GIMAP6, FAM218A, KPRP, OR9G9, ICAM2, NPHS2

Low expression (447):
CDC42SE2, ZNF165, IQCK, REPS2, PSMC2, ARMC10P1, PIGB, SLX4IP, PFN2, AGK, LRRC28, ESPNL, PSMG3-AS1, RANBP10, FBXL5, FLVCR1, IFT57, PEF1, LOC388955, FKBPL, PYCR3, MTCH1, LANCL1, ANKIB1, DERL2,
ARMC10, FN3KRP, PRKAG1, PRMT5, PIP4P1, NR2F6, NRBP1, MYH15, TMEM18, EIF5A, ARFIP2, TMEM176B, MTERF2, DNAJA2, PPT1, EI24, CHUK, PPP1R8, TMED3, UBE4A, ZNF717, NANOS2, TTC5, ATP6V1D, ZWILCH,
POLR3C, ZNF391, DKK2, EIPR1, ERG28, ZFP90, PPIAL4G, PPP2CA, TIGD6, PRCD, RARS2, SERAC1, MFSD8, CPLANE2, FAM53C, LIPT2, TRIM26, NUS1, FUT8, LONRF3, CHCHD4, DENND1B, DNAJC8, DNAAF10, UBXN8,
SLC35B4, VMP1, GDE1, PSMD13, OTUD5, LOC646670, TCTN1, RNASEH1, CAB39, TMEM222, RRAGB, FAM8A1, EXOG, MCCC1, EEF1A1P9, NIF3L1, AFG1L, CBY1, GOLGA7, RAB11FIP3, ZDHHC16, LOC100294362, GDPGP1, MAGED2, KLHDC4,
OSCP1, TTC17, HAX1, PRELID1P1, MKRN2, LOX, RNF14, AKAP10, THAP6, GALE, VPS35, LOC171391, CAPN7, NDNF, COQ10B, GEMIN8P4, RANBP2, QTGAL, PMS2P9, AMACR, LDAH, PEX10, COQ5, FAM32A, SSX2B,
PSMD12, KLHL9, THOC1, GMPR2, CCT2, EEF1A1P24, MORN1, MMUT, ATP5F1C, LRRIQ1, LRRC38, RPLP0, KLHDC3, EMC10, PSENEN, ICMT, FADD, TMOD4, METTL3, ZBTB6, LOC729739, CNOT7, AP2M1, PHB1, NRDC,
DALRD3, CENPBD2P, YARS2, COQ7, GTF2H3, NBAS, SOD3, ADPRHL1, STK31, MRPL4, TICAM2, LOC389895, CARS2, RSBN1, COPS8, MRPS18B, TRUB2, MTFMT, TCP11, PITHD1, PTPA, NADK, MKS1, ZNF585A, MAPK4,
CCT4, MGA, C5orf15, TMUB2, WWP2, HSD17B7, ACAP2, KLHL27, COPS2, NMBR, STOML2, SLC37A4, VAMP4, ARL6IP1, THBS4, APOOL, HHAT, PRKRA, CAP1, ARF5, RBM23, QARS, RGPD4, TUBAP2, UQCC1,
SND1, CDK16, RPLP0P2, OXA1L, PHIP, UNC119, TMEM61, PLPBP, KCNH5, TUBG2, NPHP4, HINT1, NDST4, PIGP, NIP7, ASB7, PWP1, TSPYL4, SEC62, STIL, YIPF6, LDB3, CLBA1, ZNF252P, MRM2,
DNAJC25, MAZ, NAGK, CCNG1, HSD17B1, TMED7, WWP1, GATB, ACE2, KLHL41, MOB1A, TNKS2, DNAH7, DNAI3, POTEI, KDM5C, ZMYND19, LZTFL1, CLXN, TEFM, APH1B, CFAP206, FBXL9P, GPRIN3, TMEM230,
VPS45, TMCO1, FCGR3B, COPG1, SUV39H1, TRIM27, TNPO3, HSPA8, ECD, TMEM203, ASAP2, ARV1, GTPBP6, KARS1, TMEM168, UBC, SEPHS1P1, BABAM1, ALKBH3, AGPS, PDE8A, WDR13, CCNO, SNX3, BBS4,
NSFL1C, SNAP29, ATR, VPS26B, SLC25A43, POC1B, CORO1B, GLIDR, LCA5, SMIM19, CRCP, ZNF251, PROC, RINT1, GET1, ABHD17B, PLPP1, INTS4P1, APEH, PSMD9, INTS12, NDUFA9, CDK9, LOC644172, PEBP4,
ZNF211, GET3, POLK, ARSK, PLEKHB2, SMARCAD1, RTN4, MRPS23, NCOA5, CRK, SAV1, PSMA6, CHRNB4, GDF9, ATPAF1, VPS25, GOLM2, LOC100130331, NCOA4, ZNF684, KAT5, MTFR1L, ST7L, PRMT7, CCDC181,
DDX43, SLC60A1, ZNF106, ATP13A3, PIN1P1, PCOLCE2, PSMD5, WDR45B, ARSG, CFAP221, CLCNKB, LOC407835, LOC148709, PSMC1P9, SPESP1, COA3, ZHX1, ORC3, NTAQ1, LYPLA2P1, FARS2, DDI2, NAPA, OLA1, FIG4,
CCT6B, NPRL2, BZW1, TMED8, EXPH5, EID1, AUP1, PAPPA, PSMD10, SLC25A21-AS1, GIPC1, MCEE, CLIC3, GPR88, IFT46, CWF19L1, RIC8B, VMA12, TMEM198B, CTSLP6, TSPAN31, IFT43, VPS39, TUBB7P, ZNF655,
UQCRC1, IFIT5, TP63, AMDHD2, MAP3K19, TRIM39, GABPA, HEY1, SLFN5, JMJD4, TSR3, CIAO2B, COMP, CYC1, PMM1, TMEM254, SCYL2, ZNF484, ZNF876P, TPCN1, POLR2K, PPP5C, B3GALNT2, CSNK1G3, SNRNP40,
ZNF19, MORF4L1, USP2, SRP14, PEX11B, GNL1, EGLN2, ZSCAN31, GCAT, RAB21, POLR1E, ZNF519, CDS2, API5, FNTA, LOC728613, WDR31, PIRT, WDR83, PRDM11, ATP6V1E1, MYLIP, AP1M1, SLC6A16, BCS1L,
SFT2D1, AP5S1, SPATA31C1, HSP90AB1, PSMC1P4, MLLT11, GPAA1, RLIM, GDI2, NBPF4, PCMTD1, NAPSA, NDUFAF7, MVK, DNAJB9, YIPF5, LRRC49, PRDX5, CPNE2, KHDC1, TOP6BL, LETM2
